enlarged cerebral aqueduct
Mus musculus, Mouse Genome Informatics, Mammalian Phenotype annotations of single-gene genotypes

increased size of the channel in the mesencephalon that connects the third and fourth ventricles

Identifier: MP:0031442
Synonyms: enlarged aqueduct of midbrain; enlarged aqueduct of Sylvius; enlarged cerebral aqueduct of Sylvius; enlarged mesencephalic duct; enlarged mesencephalic vesicle; enlarged midbrain cerebral aqueduct
Parent terms: is a abnormal cerebral aqueduct morphology

Genes whose perturbation gives this phenotype (4):
- Htt (huntingtin): Htt<tm7Mem>/Htt<tm7Mem> PMID:9398841
- Npas3 (neuronal PAS domain protein 3): Npas3<tm1Ewb>/Npas3<tm1Ewb> PMID:16190882
- Dscam (DS cell adhesion molecule): Dscam<del17>/Dscam<del17> PMID:21904980
- Gli3 (GLI-Kruppel family member GLI3): Gli3<Xt>/Gli3<Xt> PMID:18480159; Gli3<tm1.1Alj>/Gli3<tm1.1Alj> PMID:18480159; Gli3<tm1.1Alj>/Gli3<Xt> PMID:18480159
